# organophosphate biosynthetic process

Organism: Homo sapiens
Source: Harmonizome dataset GO Biological Process Annotations 2015
Set type: biological process

The chemical reactions and pathways resulting in the biosynthesis of deoxyribose phosphate, the phosphorylated sugar 2-deoxy-erythro-pentose. (Gene Ontology, GO_0090407)

Genes (415):
ABHD5, ACACA, ACACB, ACHE, ACOT7, ACSL6, ADA, ADCY1, ADCY10, ADCY2, ADCY3, ADCY4, ADCY5, ADCY6, ADCY7, ADCY8, ADCY9, ADK, ADM, ADORA2A, ADSL, ADSS1, ADSS2, AFMID, AGPAT1,
AGPAT2, AGPAT3, AGPAT4, AGPAT5, AJUBA, AK1, AK2, AK3, AK5, AK7, AK8, AK9, ALDOA, ALOX15, AMPD1, AMPD2, AMPD3, APOA1, APOA2, APRT, AQP1, ARF1, ARF3, ASPDH, ATIC,
ATM, ATP5F1A, ATP5F1B, ATP5F1C, ATP5F1D, ATP5F1E, ATP5MC1, ATP5MC2, ATP5MC3, ATP5ME, ATP5MF, ATP5MG, ATP5MGL, ATP5PB, ATP5PD, ATP5PF, ATP5PO, ATP6V0A1, ATP6V0A2, ATP6V0A4, CAD, CALCRL, CD81, CDIPT, CDS1,
CDS2, CEPT1, CGAS, CHAT, CHCHD10, CHKA, CHKB, CHPT1, CKM, CMPK1, CMPK2, COASY, CPS1, CRLS1, CTPS1, CTPS2, CWH43, DCAKD, DCK, DCTD, DGAT1, DGAT2, DGKE, DGUOK, DHDDS,
DHFR, DHFR2, DHODH, DMAC2L, DOLK, DOLPP1, DPM1, DPM2, DPM3, DPYD, DTYMK, DUT, ENTPD8, ETNK1, ETNK2, FABP5, FADS1, FAR1, FDPS, FGF2, FIG4, FITM1, FITM2, FLAD1, G6PD,
GARS1, GART, GCH1, GFPT1, GFPT2, GFUS, GGPS1, GK, GMDS, GMPPA, GMPPB, GMPS, GNPAT, GNPNAT1, GPAM, GPAT2, GPAT3, GPAT4, GPCPD1, GPD1, GPD1L, GPHN, GUCA2B, GUCY1A1, GUCY1A2,
GUCY1B1, GUCY2C, GUCY2D, GUCY2F, GUK1, HAAO, HADHA, HADHB, HEXB, HPRT1, HTR2B, HTR2C, IDI1, IDI2, IMPA1, IMPDH1, IMPDH2, INPP4A, INPP4B, INPP5D, INPP5E, INPP5J, INPP5K, INPPL1, IP6K3,
IPMK, ISYNA1, KARS1, KMO, KYNU, LCAT, LCLAT1, LDHC, LPCAT1, LPCAT2, LPCAT3, LPCAT4, LPGAT1, LPIN1, LPIN2, LPIN3, MBOAT1, MBOAT2, MBOAT7, ME1, MGLL, MOCOS, MOCS1, MOCS2, MOCS3,
MPI, MPPE1, MT-ATP6, MT-ATP8, MTHFD1, MTHFD2L, MTM1, MTMR1, MTMR14, MTMR2, MTMR3, MTMR4, MTMR6, MTMR7, MVD, MVK, NADK, NADK2, NADSYN1, NAMPT, NAPRT, NDUFA10, NFS1, NIF3L1, NIPSNAP2,
NME1, NME3, NME4, NME5, NME6, NME7, NME8, NME9, NMNAT1, NMNAT2, NMNAT3, NMRK1, NMRK2, NPPA, NPPB, NPPC, NPR1, NPR2, OCRL, PAICS, PANK1, PANK2, PANK3, PANK4, PAPSS1,
PAPSS2, PCYT1A, PCYT1B, PCYT2, PDXK, PEMT, PFAS, PGAP2, PGAP3, PGM3, PGS1, PHOSPHO1, PI4K2A, PI4K2B, PI4KA, PI4KB, PIGA, PIGB, PIGC, PIGF, PIGG, PIGH, PIGL, PIGO, PIGU,
PIGV, PIGY, PIGZ, PIK3C2A, PIK3C2B, PIK3C2G, PIK3C3, PIK3CA, PIK3CB, PIK3CD, PIK3CG, PIK3R1, PIK3R2, PIK3R3, PIK3R4, PIK3R5, PIK3R6, PIKFYVE, PIP4K2A, PIP4K2B, PIP5K1A, PIP5K1B, PIP5K1C, PISD, PITPNB,
PKLR, PLA2G10, PLA2G12A, PLA2G1B, PLA2G2A, PLA2G2D, PLA2G2E, PLA2G2F, PLA2G3, PLA2G4A, PLA2G4C, PLA2G4D, PLA2G4E, PLA2G4F, PLA2G5, PLA2G6, PLAAT3, PLB1, PLBD1, PLCG2, PLD1, PLD2, PLD3, PLD4, PLD6,
PLSCR1, PMM1, PMM2, PMVK, PNP, PNPLA2, PNPLA3, PNPLA8, PNPO, PPARD, PPAT, PPCDC, PPCS, PRKAG2, PRPS1, PRPS1L1, PRPS2, PRPSAP1, PRPSAP2, PRTFDC1, PTAFR, PTDSS1, PTDSS2, PTEN, PTPMT1,
PYGL, PYURF, QPRT, RAMP2, RFK, RP2, RRM1, RRM2, RRM2B, SACM1L, SAMD8, SELENOI, SERAC1, SERINC1, SERINC4, SERINC5, SGMS1, SGMS2, SH3YL1, SLC25A13, SLC26A1, SLC26A2, SLC27A1, SLC35B2, SLC35B3,
SLC35D1, SLC44A1, SLC44A2, SLC44A3, SLC44A4, SLC44A5, SPHK2, SPTLC1, SPTLC2, SRD5A3, STOML2, SURF1, SYNJ1, SYNJ2, TAAR1, TAFAZZIN, TAMM41, TBPL1, TCIRG1, TGFB1, TK1, TK2, TKT, TPK1, TPTE2,
TYMS, UAP1, UCK1, UCK2, UCKL1, UCN2, UGDH, UGP2, UMPS, UPP1, UPP2, UPRT, UXS1, VAC14, VPS9D1

Link: http://amigo.geneontology.org/amigo/term/GO:0090407
